peptidyl-lysine monomethylation
Homo sapiens, Harmonizome dataset GO Biological Process Annotations 2023

The methylation of peptidyl-lysine to form peptidyl-N6-methyl-L-lysine. (Gene Ontology, GO_0018026)

Link: http://amigo.geneontology.org/amigo/term/GO_0018026
Set type: biological process
Association: gene-biological process associations from curated gene annotations
Measurement: association by literature curation

Genes (9):
- CSKMT (citrate synthase lysine methyltransferase)
- EHMT1 (euchromatic histone lysine methyltransferase 1)
- KMT5A (lysine methyltransferase 5A)
- METTL18 (methyltransferase 18, RPL3 N3(tau)-histidine)
- SETD3 (SET domain containing 3, actin N3(tau)-histidine methyltransferase)
- SETD4 (SET domain containing 4)
- SETD6 (SET domain containing 6, protein lysine methyltransferase)
- SETD7 (SET domain containing 7, histone lysine methyltransferase)
- SMYD2 (SET and MYND domain containing 2)
